Organism: Homo sapiens
Source: Harmonizome dataset DISEASES Text-mining Gene-Disease Association Evidence Scores
Set type: disease
Association: gene-disease associations from automated text-mining of biomedical literature
Measurement: association by text-mining

Genes (55):
- IL5 (interleukin 5)
- CCL16 (C-C motif chemokine ligand 16)
- FLNC (filamin C)
- CCL17 (C-C motif chemokine ligand 17)
- CLC (Charcot-Leyden crystal galectin)
- ADAM8 (ADAM metallopeptidase domain 8)
- CCL22 (C-C motif chemokine ligand 22)
- CSF2 (colony stimulating factor 2)
- CD4 (CD4 molecule)
- RNASE3 (ribonuclease A family member 3)
- CCL11 (C-C motif chemokine ligand 11)
- RNASE2 (ribonuclease A family member 2)
- LGALS9 (galectin 9)
- MUC1 (mucin 1, cell surface associated)
- CD69 (CD69 molecule)
- CCR5 (C-C motif chemokine receptor 5)
- CCL3 (C-C motif chemokine ligand 3)
- FIP1L1 (factor interacting with PAPOLA and CPSF1)
- SFTPD (surfactant protein D)
- DOCK8 (dedicator of cytokinesis 8)
- EPX (eosinophil peroxidase)
- FOXP3 (forkhead box P3)
- CTSH (cathepsin H)
- ITGAM (integrin subunit alpha M)
- LRBA (LPS responsive beige-like anchor protein)
- CCR8 (C-C motif chemokine receptor 8)
- CCL13 (C-C motif chemokine ligand 13)
- CXCL10 (C-X-C motif chemokine ligand 10)
- ICAM1 (intercellular adhesion molecule 1)
- NELFCD (negative elongation factor complex member C/D)
- IL33 (interleukin 33)
- IL2RA (interleukin 2 receptor subunit alpha)
- SELL (selectin L)
- ITGA4 (integrin subunit alpha 4)
- TPT1 (tumor protein, translationally-controlled 1)
- CCL19 (C-C motif chemokine ligand 19)
- HLA-DPB1 (major histocompatibility complex, class II, DP beta 1)
- PHF1 (PHD finger protein 1)
- IL3 (interleukin 3)
- CCL21 (C-C motif chemokine ligand 21)
- B3GAT1 (beta-1,3-glucuronyltransferase 1)
- IL1B (interleukin 1 beta)
- TGFB1 (transforming growth factor beta 1)
- SCGB1A1 (secretoglobin family 1A member 1)
- CCR1 (C-C motif chemokine receptor 1)
- CTSG (cathepsin G)
- ACE (angiotensin I converting enzyme)
- HBD (hemoglobin subunit delta)
- CCR3 (C-C motif chemokine receptor 3)
- IDO1 (indoleamine 2,3-dioxygenase 1)
- CXCL9 (C-X-C motif chemokine ligand 9)
- CXCR3 (C-X-C motif chemokine receptor 3)
- IL18 (interleukin 18)
- CTSS (cathepsin S)
- HBB (hemoglobin subunit beta)

Set: eosinophilic pneumonia
A pneumonia in which certain type of white blood cell called an eosinophil accumulates in the lung. These cells cause disruption of the normal air spaces (alveoli) where oxygen is extracted from the atmosphere. It is caused by certain medications or environmental triggers, parasitic infections, and cancer. The most common symptoms include cough, fever, difficulty breathing, and sweating at night. (Human Disease Ontology, DOID_5870)
